# CSRNP3 (cysteine and serine rich nuclear protein 3)

Organism: Homo sapiens
Source: ChEA3 tissue library, osteoblast
Content: genes co-expressed with the factor in samples of this tissue

Co-expressed genes (300):
FMO2, ANGPT1, CHI3L1, CMTM8, TSHR, RP11-475C16.1, ANGPTL7, NEBL, DSC3, FMO1, RBM46, PTX3, EXTL2P1, RP11-430A19.2, SLC16A12, CYP4F27P, TMEM196, CADM3, RP11-535I24.2, ACKR1, CIDEC, NCBP2L, AC226119.4, VSNL1, SSTR5,
MTND5P32, RXFP2, ALDH1A2, RARRES2P2, OR7E87P, CHRDL2, KRT223P, ROR2, OR10AB1P, MMP13, SLCO6A1, PTGFR, CCDC170, CPM, FOXO1, PPP1R1C, SLPI, CCL13, AC006335.2, RP11-529I21.2, RP11-18M17.1, HAND2, CTXN3, SCARA5, PDZD2,
PDGFRL, METTL21C, AKR1C3, FKBP5, CYP4F62P, CILP2, OR5P4P, AGTR1, CDH20, ADRA2A, TIMP4, PDGFD, MME, SERPINF1, SCUBE2, CCDC192, RP11-350D17.3, AKR1C8, HS3ST4, RP3-514P16.1, NEFL, HOXA13, MRPS21P3, MDGA2, KDR,
SLC7A10, MMP7, RAD51AP2, RP11-566F5.1, NR2F1, SNX18P27, APOC4-APOC2, THBS4, FABP4, ZNF402P, RP11-241I20.4, FAR2P1, NRP2, CORIN, RP11-153M7.1, CLEC3B, GCLC, DSC2, LRRTM3, OFD1P2Y, ADAMTSL2, OPN3, CDKN1C, KLF2P1, CASP5,
STEAP4, AC008155.2, SLC44A1, RP11-467L19.8, PTPRD, PCDHGB6, RP11-12M9.3, CCND3P1, FAR2P2, PRAC1, TSC22D3, CBR4, SCRG1, PPIAP25, C6, GPR88, ABCB11, PCDHAC2, RPS7P8, ACSL1, CTD-3107M8.2, SEMA3E, ARHGAP6, C11orf86, TAS2R2,
TLR4, CERS6, RPS23P2, FMO4, RP3-435K13.1, RP11-356C4.6, RP11-293D9.2, AC004692.5, GALNTL5, LAMA2, KLF5, PAPLN, ST13P12, KCNK1, OCA2, URB1, SESN1, RP11-483K5.2, AKR1C2, ATP4B, MORF4L1P5, HMGN2P15, MRO, AC007560.1, AK2P2,
HMGB1P11, EXOC5P1, KLRC4-KLRK1, GSTO3P, MAP2K6, PLP1, RERG, BRINP1, RP11-136F16.2, IGFBP2, RASL10B, TSPAN8, MCTP2, RP11-810P12.1, GRM4, CTD-2262B20.1, FSTL5, IL1R2, REPS2, HNRNPA1P30, KIZ, IMPA2, IKZF2, FKBP4P1, CLEC14A,
KCNE3, PCDHGA3, KLRG1, CILP, FIBIN, TPM3P8, GPM6B, BAGE2, CYTL1, STIM1, C15orf61, CTD-2313J17.3, OTC, SRPX2, VN1R5, RP11-368J22.2, INSL5, CFH, FOXO3, PCBP3, TNFRSF6B, NUDT4, NXPE2P1, GCOM1, RP11-211G3.2,
RP11-1H15.1, GLT8D2, BUD13P1, SULT1E1, TLE6, CPEB3, RPL19P13, CA8, AZI2, PCDHA2, MAFB, CFHR1, TRIL, RP11-130L8.3, CACNB2, COL8A1, HINT1P1, RP11-557J10.3, POGLUT2P1, TBC1D16, RPL7AP31, FAM20A, RP11-159H20.3, C8orf89, TMEM204,
PTGER2, CTAG1A, RFTN2, ART1, LMO3, ZHX3, POTEF, NPY2R, SPOCK2, SCX, CTD-3006G17.2, TBX19, DAP3P1, RP4-559A3.7, MMP23A, C6orf120, RP1-145M24.1, TSPAN5, NNMT, TEX2, RP11-451M19.2, DUSP23, GPHRA, DCUN1D3, MAOB,
PCDHB5, MXD4, HOXA10, EFHB, EFEMP1, DCAF12L2, SERPINA3, RP11-119H12.1, CCDC85A, SYN2, SDK1, AC066615.1, KRT18P37, MPZL1, RP11-267D19.2, FEZ2, COMP, AC005822.1, AGMO, PC, PCDHA1, EPHB3, RP11-514O12.4, PRG4, SMO,
AC026248.1, ZNF467, C4B, DENND10, MYZAP, GLRX3P2, H3C6, AP1B1P1, EEF2, CFL1P6, IL20RB, CBY3, H1-12P, CTD-2647E9.1, CTD-3092A11.3, RP11-332O19.2, WASF3, LOC100421166, TBL1X, SEPTIN4, RP1-308E4.1, KLF2P4, NBPF25P, DENND10P1, TLE2
